Organism: Homo sapiens
Source: miEAA, GO Annotations indirect mature

microRNAs (3):
hsa-miR-423-3p, hsa-miR-378a-3p, hsa-miR-335-5p

microRNA set: regulation of calcium ion transport into cytosol (GO:0010522)
